# FAM160B1

Organism: Homo sapiens
Source: miEAA, NPInter mature

microRNAs (122):
- hsa-miR-4272
- hsa-miR-497-3p
- hsa-miR-2115-3p
- hsa-miR-10a-3p
- hsa-miR-455-3p
- hsa-miR-548a-5p
- hsa-miR-6766-3p
- hsa-miR-548c-3p
- hsa-miR-320a-3p
- hsa-miR-548i
- hsa-miR-4303
- hsa-miR-1291
- hsa-miR-570-3p
- hsa-miR-587
- hsa-miR-10b-3p
- hsa-miR-30a-3p
- hsa-miR-194-5p
- hsa-miR-1271-5p
- hsa-miR-15b-3p
- hsa-miR-3074-3p
- hsa-miR-6838-5p
- hsa-miR-367-3p
- hsa-miR-4307
- hsa-miR-92b-3p
- hsa-miR-500a-3p
- hsa-miR-1323
- hsa-miR-129-2-3p
- hsa-miR-30c-1-3p
- hsa-miR-374a-3p
- hsa-miR-329-3p
- hsa-miR-30d-3p
- hsa-miR-938
- hsa-miR-302c-3p
- hsa-miR-25-3p
- hsa-miR-603
- hsa-miR-379-3p
- hsa-miR-27a-3p
- hsa-miR-103a-2-5p
- hsa-miR-100-3p
- hsa-miR-133b
- hsa-miR-889-3p
- hsa-miR-142-3p
- hsa-miR-505-3p
- hsa-miR-496
- hsa-miR-548w
- hsa-miR-874-3p
- hsa-miR-548m
- hsa-miR-32-3p
- hsa-miR-30b-3p
- hsa-miR-4782-3p
- hsa-miR-643
- hsa-miR-512-3p
- hsa-miR-548j-5p
- hsa-miR-340-3p
- hsa-miR-548d-3p
- hsa-miR-501-3p
- hsa-miR-513a-3p
- hsa-miR-362-3p
- hsa-miR-15a-3p
- hsa-miR-802
- hsa-miR-133a-3p
- hsa-miR-33a-3p
- hsa-miR-16-1-3p
- hsa-miR-377-3p
- hsa-miR-410-3p
- hsa-miR-421
- hsa-miR-450b-3p
- hsa-miR-1278
- hsa-miR-18a-3p
- hsa-miR-154-3p
- hsa-miR-2113
- hsa-miR-216b-5p
- hsa-miR-452-3p
- hsa-miR-219a-1-3p
- hsa-miR-155-3p
- hsa-miR-4429
- hsa-miR-508-3p
- hsa-miR-590-3p
- hsa-miR-96-3p
- hsa-miR-649
- hsa-miR-92a-1-5p
- hsa-miR-146b-3p
- hsa-miR-656-3p
- hsa-miR-448
- hsa-miR-302b-3p
- hsa-miR-597-5p
- hsa-miR-151a-3p
- hsa-miR-363-3p
- hsa-miR-659-3p
- hsa-miR-30e-3p
- hsa-miR-374b-3p
- hsa-miR-556-3p
- hsa-miR-139-3p
- hsa-miR-424-3p
- hsa-miR-27b-3p
- hsa-miR-9-3p
- hsa-miR-1250-5p
- hsa-miR-885-3p
- hsa-miR-29b-2-5p
- hsa-miR-195-3p
- hsa-miR-466
- hsa-miR-548h-5p
- hsa-miR-708-3p
- hsa-miR-337-3p
- hsa-miR-323a-3p
- hsa-miR-3120-3p
- hsa-miR-655-3p
- hsa-miR-4257
- hsa-miR-548b-3p
- hsa-miR-551b-3p
- hsa-miR-107
- hsa-miR-1279
- hsa-miR-320c
- hsa-miR-320d
- hsa-miR-610
- hsa-miR-339-3p
- hsa-miR-302d-3p
- hsa-miR-320b
- hsa-miR-126-3p
- hsa-miR-627-5p
- hsa-miR-2054
- hsa-miR-550a-5p
